Organism: Homo sapiens
Source: Enrichr library Rare Diseases GeneRIF ARCHS4 Predictions
Set type: genes associated with a disease
Resource: https://www.ncbi.nlm.nih.gov/gene/about-generif

Genes (200):
INTS1, PARVA, DDB1, SLC39A14, DAG1, ZC3H7B, APP, ARHGAP35, TAOK2, LGALS3BP, IPO5, KIF1C, FAT1, GALNT2, ALDH18A1, NONO, TEAD2, AP2B1, POFUT1, IRS1, CD151, FZD6, ANKRD52, EIF3B, LAMB1,
CTNNA1, PTPN11, ADGRL2, SCRIB, ACTN1, BLTP2, CHPF, CCND1, AHCY, MYOF, HNRNPU, NCKAP1, LAMB2, TRIO, FGFRL1, AGRN, DPY19L1, RRBP1, TPBG, VCP, FLNB, PLXNB2, ACTN4, ADAM15, SURF4,
MGAT4B, FSTL1, FRAS1, HDLBP, PRKDC, P4HB, PTPRK, KDELR2, CKAP4, PKM, MPRIP, NFE2L1, YAP1, TRIM28, LGR4, DSG2, COL4A5, GANAB, SMG5, UBA1, EXT1, APLP2, OSMR, AJUBA, TPM4,
GIPC1, WWC2, MET, UBFD1, ADAM9, CANX, NUP205, CYFIP1, PLXNA1, SLC12A4, PIP5K1A, ABL1, GNG12, PLOD1, SLC39A7, CKAP5, SPTBN1, FRMD6, RAI14, SEC61A1, CEP170B, NID1, ITGB5, PDIA3, CDC42BPB,
TM9SF3, HYOU1, ITGB1, PANK3, LRATD2, PYGB, ANLN, COL13A1, NDST1, YES1, ITGA3, GCN1, IARS2, PVR, PDIA6, GTF2I, ACLY, KIRREL1, EXT2, FUBP3, SLC4A2, NHSL3, ICMT, JPT2, PTPRF,
BOK, LRRC59, CAPN2, FLNA, CAPRIN1, LRPPRC, TNFRSF12A, ATRN, SEPTIN10, SERPINH1, TJP1, SLC38A2, RAD23B, PDIA4, HUWE1, NIBAN2, GTF3C1, FKBP10, RCN1, CTNNAL1, LAMC1, CLIC4, MLEC, ITGA2, CRIM1,
MYO1C, SEPTIN2, SNX33, ASPH, PTTG1IP, FKBP9, EIF4G1, SH3BP4, CCDC47, SACK1H, IPO7, AMOTL1, EPHA2, ARHGAP29, XPOT, BSG, CTNND1, CLTC, TWF1, FERMT2, BCAR1, CALU, NACC1, ITPR3, DOCK1,
VCL, PXDN, EPHB4, PLCB3, PRPF8, TNPO1, CNOT12, TEAD1, COL18A1, DYNC1H1, WLS, CDC42EP1, KTN1, PTK7, INCENP, TNFRSF21, LMNA, LAMA5, KIF5B, SHC1, LMNB2, CALR, XPO1, NOMO1, MYO1B

Gene list: Juvenile osteoporosis
